# cerebral cortex tangential migration (GO:0021800)

Organism: Mus musculus
Source: miEAA, GO Annotations indirect mature

microRNAs (23):
- mmu-miR-1199-5p
- mmu-miR-466o-3p
- mmu-miR-466d-3p
- mmu-miR-466a-3p
- mmu-miR-466l-3p
- mmu-miR-200c-3p
- mmu-miR-1b-5p
- mmu-miR-466b-3p
- mmu-miR-3472
- mmu-miR-297b-3p
- mmu-miR-34b-3p
- mmu-miR-669m-3p
- mmu-miR-466i-5p
- mmu-miR-466m-3p
- mmu-miR-466p-3p
- mmu-miR-466l-5p
- mmu-miR-466d-5p
- mmu-miR-466e-3p
- mmu-miR-466f
- mmu-miR-681
- mmu-miR-466k
- mmu-miR-467g
- mmu-miR-466c-3p
